Organism: Rattus norvegicus
Source: Gene Ontology annotations
Aspect: biological process
Evidence codes: IDA direct assay; IEP expression pattern; ISO sequence orthology

Genes annotated directly (7):
- Pten (phosphatase and tensin homolog): involved in, IEP PMID:16807353
- Map2k4 (mitogen activated protein kinase kinase 4): involved in, IEP PMID:20550965
- Akt1 (AKT serine/threonine kinase 1): involved in, IDA PMID:8755528
- Map2k6 (mitogen-activated protein kinase kinase 6): involved in, IEP PMID:20550965
- Map2k7 (mitogen activated protein kinase kinase 7): involved in, IEP PMID:20550965
- Mapk13 (mitogen activated protein kinase 13): involved in, ISO
- Map2k3 (mitogen activated protein kinase kinase 3): involved in, IEP PMID:20550965

GO term: cellular response to sorbitol
Any process that results in a change in state or activity of a cell (in terms of movement, secretion, enzyme production, gene expression, etc.) as a result of a sorbitol stimulus.
Identifier: GO:0072709
Synonyms: cellular response to glucitol
Parent terms: is a cellular response to carbohydrate stimulus; is a response to sorbitol
